SPIB (Spi-B transcription factor)
Homo sapiens, ChEA3 tissue library, upper GI

Content: genes co-expressed with the factor in samples of this tissue

Co-expressed genes (300):
ASB4, HINFP, SLC25A30, HCAR1, C5AR2, KLRD1, ZC3H12D, FCRL2, TSLIG3C, REXO1L1P, SLC11A1, ZNF224, ZNF714, CDKL5, TRIM73, HAMP, ZNF713, TCAF2, ADH4, NFX1, MCF2L2, UBXN2A, WSB1, ZNF382, LINC02898,
C2CD3, HERC2P8, ZKSCAN3, SLC19A3, LRRC19, DPP10, CATSPERG, ATP10B, YWHAQP5, HERC2P5, ASB3, ATP8B3, PRR27, RP11-749H20.3, ZCRB1, ZNF556, IGHVII-30-43, SPATA6L, INPP5B, CCDC144A, AL136097.1, GYG2P1, CACNG8, ZNHIT3, ATP6V0A2,
ARHGAP15, ZNF843, CYP4F8, METTL21A, ZC3H11D, NMUR1, NUP42, RILPL1, MYCBPAP, RFX1, BIN1, MPHOSPH9, OPRD1, ZNF471, RP11-111M22.2, NXPE3, LYRM7, ITK, CLN3, FBXO15, POU5F2, TTC7B, C2orf81, RP4-800G7.1, PARP15,
FABP2, FO538757.1, SGK3, ADAMTS4, CCDC169, AC009060.1, PPP5D1P, MYO15A, KIR3DX1, ZNF774, SLC16A4, FBXO48, CFAP107, AC073333.1, ZBTB8B, XAF1, CTCFL, RP11-153I24.5, SKA1, C16orf54, AC017081.1, AC017081.3, CDH7, RPS6KA5, GNB5,
CDKL1, RP11-286N22.8, CRYBB2P1, TPH2, ZNF542P, AC026248.1, CEP43, FLT3LG, BCORL1, ACTR3B, TMEM220, ANKS4B, NXNL2, CTA-85E5.6, CYP46A1, XRCC2, PDE3B, LY9, HIKESHI, HLA-DQA1, OPHN1, PLA2G2C, BLMH, ZIM3, TMEM45A,
SLC35E3, ZNF280D, GRM7, TYW5, ADGRD2, SPIRE2, SCD5, PAAF1, DTYMK, SHISA9, C2orf92, A1BG, SLC30A4, ZNF665, ZNF350, IGHVII-28-2, FCRL5, ZNF791, RPL28, MED17, ATP5F1D, CTD-2547L16.3, RP11-382D8.5, GNRHR2, ADAMTSL3,
ACSL6, ACBD7, LRRC74B, WDPCP, CCL22, H2BC26, ZBTB8A, ZSCAN18, MX2, CPT1C, PLXDC1, MOSPD2, POTEI, TNFAIP8, CTRC, PCDHA4, ZNF493, RPL39, RPL38, MED28, MAB21L3, DTD2, RP11-624J6.2, TNFRSF25, P3H1,
TMEM91, GPR137C, TCEAL8, MTND4P30, MARCHF9, REL, FAM221B, SLFN12L, AACS, ETFBKMT, HTRA4, CYSLTR1, AP4S1, PRAMEF14, CYB561A3, TRIM72, SAG, TMC2, SEC14L6, ST3GAL2, RP5-1000K24.2, L2HGDH, TMEM212, GBP4, KYNU,
ZNF557, LCLAT1, CSF3R, AGMAT, FRK, BEST1, SFXN2, RP1-76C18.1, SYTL2, CHST12, SLC1A6, KCNH6, ORAI2, ZNF483, RP11-307A17.2, CA5A, CTD-2521M24.4, P2RX5-TAX1BP3, NUGGC, CERT1, CCDC144BP, TPRXL, MMS22L, CNTLN, KCNE4,
MEIOC, RP11-532L16.1, IGSF6, TCF25, IQCF3, POLE4, XPNPEP3, RP11-364B6.2, PCDHGA6, CFAP69, TRAPPC3L, RP11-147I3.1, NOVA1, FAM238B, P2RX4, GFI1B, ZNF440, MINAR2, HRH4, CNDP1, H3-3B, FCRL1, ACSM2A, SLC35A5, ZNF441,
OLAH, INTU, MTCO3P21, PCDHB16, XXBAC-BCX105D18.9, AC012671.2, ALG9, CA6, KIAA1328, WHAMM, RP11-580J4.1, RPLP0P2, SLC22A25, AL645728.1, PLCH1, FAAP20, FAM106A, FSIP2, RPS20P22, CTD-2021A8.3, ZNF620, SFT2D3, PPT2-EGFL8, NANOG, RP11-241F15.10,
CCDC38, MAGI2, RP11-420H19.3, UGGT2, CCDC24, CCDC122, DELEC1, PDE4C, SYT16, RP11-33B1.1, ADAM32, RP11-203I2.2, SPRED3, ASRGL1, ZNF486, ADGRG2, TNFRSF9, RP11-570J4.2, STK3, ZKSCAN5, TNFRSF13C, SCLY, LMNTD1, VSX1, APOBEC3D
